Organism: Homo sapiens
Source: Human Phenotype Ontology gene annotations

Genes with this phenotype in their diseases (2):
- PLA2G4A (phospholipase A2 group IVA): cytosolic phospholipase-A2 alpha deficiency associated bleeding disorder (OMIM:618372)
- TBXAS1 (thromboxane A synthase 1): ghosal hematodiaphyseal dysplasia (OMIM:231095, 2/2)

Phenotype: Decreased serum thromboxane B2
A reduction in the concentration of thromboxane B2 in the blood circulation.
Identifier: HP:0032244
Parent terms: is a Abnormal circulating thromboxane concentration
